Organism: Sus scrofa
Source: Gene Ontology annotations
Aspect: biological process
Evidence codes: IEA electronic annotation

Genes annotated directly (2):
- CRB2 (crumbs cell polarity complex component 2): involved in, IEA
- POGLUT1 (protein O-glucosyltransferase 1): involved in, IEA

Further genes annotated to more specific terms (3):
LHX1, OSR1, RACK1

GO term: regulation of gastrulation
Any process that modulates the rate or extent of gastrulation. Gastrulation is the complex and coordinated series of cellular movements that occurs at the end of cleavage during embryonic development of most animals.
Identifier: GO:0010470
Parent terms: is a regulation of anatomical structure morphogenesis; is a regulation of embryonic development
Regulates: regulates gastrulation
Child terms with annotated genes: positive regulation of gastrulation (3)
